Disease: immunodeficiency 52
Species: Danio rerio
Database: Alliance of Genome Resources disease annotations
Description: A T cell deficiency characterized by onset of severe recurrent infections in infancy and a defect in T-cell receptor signaling resulting in variable immunological disorders that has material basis in homozygous or compound heterozygous mutation in LAT on chromosome 16p11.2.
Identifier: DOID:0111983
Synonyms: IMD52; severe combined immunodeficiency due to LAT deficiency
Parent terms: is a autosomal recessive disease; is a T cell deficiency
Evidence codes: IEA electronic annotation

Associated genes (1):
- lat (linker for activation of T cells): implicated via orthology, IEA based on LAT (Hsa)
